# anal fin radial

Organism: Danio rerio
Source: ZFIN single-gene phenotypes, by affected structure or process
Aspect: zebrafish anatomy

Internal skeletal supports of the anal fin.

Genes whose perturbation gives this phenotype (1):
- flt4 (fms related receptor tyrosine kinase 4): (decreased object quality) flt4<um203/um203> ZDB-PUB-220527-2

Further genes annotated to more specific terms (1):
gdf5

Identifier: ZFA:0001646
Synonyms: anal fin radials
Parent terms: is a radial
Child terms with annotated genes: anal fin proximal radial (1)
